Set: SYNAPTIC MEMBRANE
Species: Homo sapiens
Database: Enrichr library COMPARTMENTS Curated 2025
Set type: proteins located in a subcellular compartment
Resource: https://compartments.jensenlab.org/Search

Genes (189):
ACP4, ADAM10, ADAM22, ADAM23, ADGRL1, AKAP9, ANK3, ASIC1, ATAD1, ATP2B1, ATP2B3, ATP2B4, CACNG2, CACNG3, CACNG4, CACNG5, CACNG7, CACNG8, CADM3, CASK, CBLN1, CDH2, CHRFAM7A, CHRM1, CHRM4,
CHRM5, CHRNA1, CHRNA2, CHRNA5, CHRNA6, CHRNB1, CHRNB2, CHRNB3, CHRNB4, CHRND, CHRNE, CHRNG, CLSTN1, CLSTN2, CLSTN3, CNIH2, CNIH3, CNTN2, CNTNAP4, CORIN, DAGLA, DLG1, DNAJA3, DNM2, DRD2,
EFNB1, EFNB2, EFNB3, ERBB4, ERC1, ERC2, F2R, FLRT3, GABRA1, GABRA6, GABRB2, GABRB3, GABRG2, GPER1, GPHN, GPR158, GPR179, GPRIN1, GRIA1, GRIA2, GRIA3, GRIA4, GRID1, GRID2, GRIK1,
GRIK3, GRIK4, GRIK5, GRIN2A, GRIN2B, GRIN2C, GRIN2D, GRIN3A, GRIN3B, GRM1, GRM5, GRM7, GSG1L, HIP1R, IGSF21, IL1RAPL1, ITGA3, ITSN1, ITSN2, KCNA1, KCNB1, KCNC1, KCNC2, KCNC3, KCNC4,
KCND1, KCND2, KCND3, KCNMA1, KCTD12, KCTD16, LHFPL3, LLGL1, LRFN1, LRFN2, LRFN3, LRFN4, LRFN5, LRRC4, LRRC4B, LRRC4C, LRRTM1, LRRTM2, MAGED4, MPP2, MPP3, MTMR2, MUSK, NLGN1, NLGN2,
NLGN3, NLGN4X, NLGN4Y, NPTN, NRP2, NRXN1, NRXN3, P2RY1, PCDH8, PDE2A, PDLIM4, PI4K2A, PICALM, PICK1, PLPPR4, PRRT2, PTPRS, RAB3GAP2, RAPSN, RIMS1, RIMS2, RIMS3, RIMS4, RPH3A, SHANK1,
SHC4, SHISA6, SHISA7, SHISA8, SHISA9, SLC1A2, SLC4A8, SLC5A7, SLC6A2, SLC6A3, SLITRK1, SLITRK3, SNAP25, SNAP91, SNCAIP, SORCS3, SRGAP2, SRPX2, STRN, STX11, STX19, STX1A, STX2, STX3, SYAP1,
SYDE1, SYDE2, SYNDIG1, SYNE1, SYNJ1, SYT12, TENM2, TMEM240, TRPV1, UNC13A, UNC13B, UNC13C, UTRN, ZC4H2
